GO term: deoxyribonucleotide metabolic process
Species: Rattus norvegicus
Database: Gene Ontology annotations
Description: The chemical reactions and pathways involving a deoxyribonucleotide, a compound consisting of deoxyribonucleoside (a base linked to a deoxyribose sugar) esterified with a phosphate group at either the 3' or 5'-hydroxyl group of the sugar.
Identifier: GO:0009262
Synonyms: deoxyribonucleotide metabolism
Parent terms: is a metabolic process
Child terms with annotated genes: deoxyribonucleotide biosynthetic process (4); deoxyribonucleotide catabolic process (4)
Aspect: biological process
Evidence codes: ISO sequence orthology

Genes annotated directly (2):
- Rrm2 (ribonucleotide reductase regulatory subunit M2): acts upstream of or within, ISO
- Tk2 (thymidine kinase 2): acts upstream of or within, ISO

Further genes annotated to more specific terms (7):
Dera, Nt5c, Nt5m, Rrm1, Rrm2b, Rrm2l1, Samhd1
